Compound: BC-III
Species: Homo sapiens
Database: DGIdb

Targets (6):
- SCN2A (sodium voltage-gated channel alpha subunit 2): inhibitor; GuideToPharmacology
- SCN5A (sodium voltage-gated channel alpha subunit 5): inhibitor; GuideToPharmacology
- SCN3A (sodium voltage-gated channel alpha subunit 3): inhibitor; GuideToPharmacology
- SCN4A (sodium voltage-gated channel alpha subunit 4): inhibitor; GuideToPharmacology
- SCN1A (sodium voltage-gated channel alpha subunit 1): inhibitor; GuideToPharmacology
- SCN8A (sodium voltage-gated channel alpha subunit 8): inhibitor; GuideToPharmacology
